Organism: Homo sapiens
Source: Enrichr library IDG Drug Targets 2022
Set type: protein targets of a drug or compound
Resource: https://drugcentral.org/

Genes (14):
- AKR1C2 (aldo-keto reductase family 1 member C2)
- AKR1C3 (aldo-keto reductase family 1 member C3)
- ALB (albumin)
- ALOX5 (arachidonate 5-lipoxygenase)
- ASIC1 (acid sensing ion channel subunit 1)
- CXCL8 (C-X-C motif chemokine ligand 8)
- CYP2C9 (cytochrome P450 family 2 subfamily C member 9)
- DHRS9 (dehydrogenase/reductase 9)
- FABP1 (fatty acid binding protein 1)
- PTGDS (prostaglandin D2 synthase)
- PTGS1 (prostaglandin-endoperoxide synthase 1)
- PTGS2 (prostaglandin-endoperoxide synthase 2)
- SLC22A6 (solute carrier family 22 member 6)
- SLC5A8 (solute carrier family 5 member 8)

Gene list: Ibuprofen
